Gene list: Peritonitis and retroperitoneal infections
Species: Homo sapiens
Database: Enrichr library PheWeb 2019
Set type: genes mapped to variants associated with a trait
Resource: http://pheweb.sph.umich.edu/

Genes (30):
- AC023469.1
- ADGRB3 (adhesion G protein-coupled receptor B3)
- AKAP6 (A-kinase anchoring protein 6)
- ARMC1 (armadillo repeat containing 1)
- C10orf90 (chromosome 10 open reading frame 90)
- CNTN6 (contactin 6)
- DSEL (dermatan sulfate epimerase like)
- EGFLAM (EGF like, fibronectin type III and laminin G domains)
- EMX2 (empty spiracles homeobox 2)
- EPAS1 (endothelial PAS domain protein 1)
- FIP1L1 (factor interacting with PAPOLA and CPSF1)
- KCNV1 (potassium voltage-gated channel modifier subfamily V member 1)
- LINC02877 (long independently transcribed non-coding RNA 2877)
- LNX1 (ligand of numb-protein X 1)
- MN1 (MN1 proto-oncogene, transcriptional regulator)
- NALF2 (NALCN channel auxiliary factor 2)
- PCDH7 (protocadherin 7)
- PCNX1 (pecanex 1)
- PDE9A (phosphodiesterase 9A)
- PLXDC2 (plexin domain containing 2)
- PMP22 (peripheral myelin protein 22)
- RAPGEF2 (Rap guanine nucleotide exchange factor 2)
- SCAF11 (SR-related CTD associated factor 11)
- SOX6 (SRY-box transcription factor 6)
- SPRY1 (sprouty RTK signaling antagonist 1)
- STX2 (syntaxin 2)
- TAPT1 (transmembrane anterior posterior transformation 1)
- TMLHE (trimethyllysine hydroxylase, epsilon)
- TYRP1 (tyrosinase related protein 1)
- WWOX (WW domain containing oxidoreductase)
